Organism: Homo sapiens
Source: Probes & Drugs

Targets (6):
- RORC (RAR related orphan receptor C): biochemical pActivity 5.0
- CYP3A4 (cytochrome P450 family 3 subfamily A member 4): biochemical pActivity 5.2
- CYP2C19 (cytochrome P450 family 2 subfamily C member 19): biochemical pActivity 5.55
- CYP1A2 (cytochrome P450 family 1 subfamily A member 2): biochemical pActivity 5.15
- CYP2D6 (cytochrome P450 family 2 subfamily D member 6 (gene/pseudogene)): biochemical pActivity 4.8
- CYP2C9 (cytochrome P450 family 2 subfamily C member 9): biochemical pActivity 5.5

Compound: PD230476
